Relations of Homo sapiens TMEM33 in MSigDB transcription factor motif sets, through Pathway Commons

TMEM33 has its expression controlled by CREB1; ELK1; GABPA; GABPB2; ZEB1.